Organism: Mus musculus
Source: Alliance of Genome Resources curated wild-type expression
Aspect: anatomical structure
Further genes annotated only to more specific terms: 920

Genes expressed here (23):
- Dusp6 (dual specificity phosphatase 6): (TS21, RNA in situ) PMID:11960712; (TS23, RNA in situ) PMID:21267068
- Efnb1 (ephrin B1): (TS22, RNA in situ) PMID:7649373
- Eif2b1 (eukaryotic translation initiation factor 2B, subunit alpha): (TS23, RNA in situ) PMID:21267068
- Eif3m (eukaryotic translation initiation factor 3, subunit M): (TS23, RNA in situ) PMID:10568747
- Emc8 (ER membrane protein complex subunit 8): (TS23, RNA in situ) PMID:21267068
- Enpp2 (ectonucleotide pyrophosphatase/phosphodiesterase 2): (TS26, RNA in situ) PMID:10473125
- Fgf9 (fibroblast growth factor 9): (TS22, RNA in situ) PMID:16123981
- Gdf11 (growth differentiation factor 11): (TS23, RNA in situ) PMID:10072786
- Gja1 (gap junction protein, alpha 1): (TS21, immunohistochemistry) PMID:1315676
- Gtf2h5 (general transcription factor IIH, polypeptide 5): (TS23, RNA in situ) PMID:21267068
- Hmga2 (high mobility group AT-hook 2): (TS22, RNA in situ) PMID:9824208
- Hs6st1 (heparan sulfate 6-O-sulfotransferase 1): (TS22, RNA in situ) PMID:15499561
- Irf6 (interferon regulatory factor 6): (TS22, RNA in situ) PMID:16245336; (TS21, RNA in situ) PMID:16245336
- Lef1 (lymphoid enhancer binding factor 1): (TS21, RNA in situ) PMID:18572160
- Mastl (microtubule associated serine/threonine kinase-like): (TS23, RNA in situ) PMID:21267068
- Nutf2 (nuclear transport factor 2): (TS23, RNA in situ) PMID:21267068
- Phex (phosphate regulating endopeptidase homolog, X-linked): (TS23, RNA in situ) PMID:21267068
- Prnp (prion protein): (TS24, RNA in situ) PMID:1353438; (TS21, RNA in situ) PMID:1353438
- Ptch1 (patched 1): (TS21, RNA in situ) PMID:9655803
- Pten (phosphatase and tensin homolog): (TS25, RNA in situ) PMID:10381580
- Scube3 (signal peptide, CUB domain, EGF-like 3): (TS22, knock-in reporter) PMID:20957652
- Stk11 (serine/threonine kinase 11): (TS25, RNA in situ) PMID:10381580
- Vegfd (vascular endothelial growth factor D): (TS25, RNA in situ) PMID:9622638

Structure: upper jaw tooth
Identifier: EMAPA:17938
Parent terms: is a tooth; part of upper jaw
Child terms with annotated genes: upper jaw incisor (790); upper jaw molar (683); upper jaw tooth mesenchyme (66); upper jaw tooth epithelium (71)
